Organism: Candida albicans SC5314
Source: Gene Ontology annotations
Aspect: molecular function
Evidence codes: IBA biological aspect of ancestor; IEA electronic annotation; IGI genetic interaction; IMP mutant phenotype; ISS sequence or structural similarity

Genes annotated directly (10):
- CAM1-1 (Cam1-1p): enables, IEA
- TUF1: enables, IBA
- EFB1: enables, IGI with SGD:S000000003 PMID:11130864; ISS PMID:8961551; IEA
- CEF3: enables, IGI with SGD:S000004239 PMID:1584022; IGI with SGD:S000004239 PMID:1626427; ISS PMID:1579463; ISS PMID:1584022; 3 more
- TEF1: enables, ISS PMID:1943704; ISS PMID:2180914; IBA
- ANB1: enables, IBA
- CAM1: enables, IEA
- CAALFM_C113060CA (uncharacterized protein): enables, IEA; IBA
- EFT2: enables, IMP PMID:10095118; ISS PMID:10095118; IBA
- TEF2: enables, ISS PMID:1943704; ISS PMID:2180914

GO term: translation elongation factor activity
Functions in chain elongation during polypeptide synthesis at the ribosome.
Identifier: GO:0003746
Parent terms: is a translation factor activity
